Organism: Drosophila melanogaster
Source: FlyEnrichr library GO Biological Process GeneRIF Predicted zscore
Set type: genes predicted for the term from their co-expression with genes already linked to it

Genes (44):
AlaRS, Arp3, asrij, beta-PheRS, boca, brn, cpa, cpb, Cpsf73, CSN6, DCTN2-p50, eIF3e, EndoGI, IntS14, Jra, Manf, MAPk-Ak2, mbf1, mEFTu1, Mesh1, mora, mRpL12, mst, mtSSB, Nup44A,
Ote, PCNA, Pngl, Rab11, Rae1, Rpn10, Rpn3, Rpt2, sds22, Sec6, Septin2, Snap29, sqh, Syb, trsn, tsr, Txl, U2af50, Yif1

Gene list: selenocysteine biosynthetic process (GO:0016260)
